Gene set: Histiocytoma, Benign Fibrous
Species: Homo sapiens
Database: Enrichr library DisGeNET
Set type: genes associated with a disease
Resource: https://www.disgenet.org

Genes (18):
- AKT1 (AKT serine/threonine kinase 1)
- ALK (ALK receptor tyrosine kinase)
- CD34 (CD34 molecule)
- CHAMP1 (chromosome alignment maintaining phosphoprotein 1)
- CREB1 (cAMP responsive element binding protein 1)
- EWSR1 (EWS RNA binding protein 1)
- FGFR2 (fibroblast growth factor receptor 2)
- FUS (FUS DNA/RNA binding protein)
- KIRREL1 (kirre like nephrin family adhesion molecule 1)
- MCM2 (minichromosome maintenance complex component 2)
- MIB1 (MIB E3 ubiquitin protein ligase 1)
- MKI67 (marker of proliferation Ki-67)
- MMP21 (matrix metallopeptidase 21)
- MOV10L1 (Mov10 like RNA helicase 1)
- PRKCA (protein kinase C alpha)
- PRKCB (protein kinase C beta)
- PRKCD (protein kinase C delta)
- TP53 (tumor protein p53)
